GO term: alphav-beta3 integrin-IGF-1-IGF1R complex
Species: Bos taurus
Database: Gene Ontology annotations
Description: A protein complex that consists of an alphav-beta3 integrin complex bound to insulin-like growth factor-1 (IGF-1) and type I insulin-like growth factor receptor (IGF1R). IGF1R is a heterotetramer that consists of two alpha-subunits and two beta-subunits.
Identifier: GO:0035867
Parent terms: is a plasma membrane protein complex
Aspect: cellular component
Evidence codes: IEA electronic annotation; ISS sequence or structural similarity

Genes annotated directly (1):
- IGF1 (insulin like growth factor 1): part of, IEA; ISS
